histone H3K27me2/H3K27me3 demethylase activity
Arabidopsis thaliana, Gene Ontology annotations

Catalysis of the removal of a methyl group from a tri- or a dimethyl-lysine residue at position 27 of the histone H3 protein. This is a dioxygenase reaction that is dependent on Fe(II) and 2-oxoglutarate.

Identifier: GO:0071558
Synonyms: histone H3-tri/di-methyl-lysine-27 demethylase activity
Parent terms: is a 2-oxoglutarate-dependent dioxygenase activity; is a histone H3 demethylase activity
Aspect: molecular function
Evidence codes: IDA direct assay; IEA electronic annotation; IMP mutant phenotype

Genes annotated directly (5):
- ELF6 (Zinc finger (C2H2 type) family protein / transcription factor jumonji (jmj) family protein): enables, IDA PMID:25219852; IMP PMID:33107825; IEA
- AT3G45880 (2-oxoglutarate (2OG) and Fe(II)-dependent oxygenase superfamily protein): enables, IDA PMID:25267112; IMP PMID:25267112; IMP PMID:30859592; IEA
- AT5G46910 (Transcription factor jumonji (jmj) family protein / zinc finger (C5HC2 type) family protein): enables, IDA PMID:30899015; IMP PMID:30899015
- JMJD5 (2-oxoglutarate (2OG) and Fe(II)-dependent oxygenase superfamily protein): enables, IDA PMID:25267112; IMP PMID:25267112; IMP PMID:30859592; IMP PMID:33324437; 1 more
- REF6 (relative of early flowering 6): enables, IMP PMID:30267471; IDA PMID:33037128; IMP PMID:33037128; IMP PMID:33107825; 1 more
